Organism: Homo sapiens
Source: Rat Genome Database disease ontology annotations
Evidence codes: EXP inferred from experiment; IAGP association of genotype and phenotype

Genes annotated directly (1):
- INF2 (inverted formin 2): EXP from CTD; IAGP from ClinVar; IAGP from OMIM; 12 more

Disease: focal segmental glomerulosclerosis 5
A focal segmental glomerulosclerosis that has material basis in an autosomal dominant mutation of the INF2 gene on chromosome 14q32.33.
Identifier: DOID:0111130
Synonyms: FSGS5
Parent terms: is a autosomal dominant disease; is a focal segmental glomerulosclerosis
